Tuberous sclerosis
Homo sapiens, Enrichr library Rare Diseases GeneRIF ARCHS4 Predictions

Set type: genes associated with a disease
Resource: https://www.ncbi.nlm.nih.gov/gene/about-generif

Genes (200):
PIEZO1, PICALM, SEC16A, WNK1, ZSWIM8, USP19, MAPKAPK2, PRRC2A, SLC39A7, FLII, KDM5C, NOMO1, TMEM259, PBX2, HDLBP, NELFB, SMG5, MOGS, SIN3B, DNM2, DCAF15, PHRF1, HNRNPUL2, SH3BP5L, SPTAN1,
NUCB1, PRKACA, TRAPPC10, SBF1, DLST, NUMA1, ANAPC2, CPSF7, DHX38, YKT6, TLN1, WDR81, ATXN7L3, RAB5C, GNB1, EIF3B, KHNYN, SYMPK, DNAJC5, SRCAP, BCL9L, FLNA, TRAF7, POLR2A, RPS6KA4,
SUPT6H, AKT1, KHSRP, PPP1R12C, TRIP12, CSNK1G2, NCOR2, KIF1C, SREBF2, HUWE1, ERF, FBXL19, PPP1R9B, ARF3, XAB2, GBF1, GATAD2A, PLEKHM2, EEF2, SKI, HTT, SNRNP70, PPP6R1, IGF2R, LASP1,
UBE2Z, LONP1, CMTR1, ADD1, UBQLN1, WDTC1, DVL3, MCM3AP, ZDHHC5, GLYR1, HDGF, CENPB, REXO1, CLPTM1, NEURL4, GPR107, ATXN2L, UPF1, GTF3C1, CLUH, NFE2L1, ANKRD52, TFE3, RUSF1, TMEM127,
GANAB, PNPLA6, FAM168B, CNOT3, PACSIN2, ACIN1, AGPAT3, RAPGEF1, FBRS, ILRUN, BTBD2, CIC, UBR4, HNRNPL, INTS1, SEPTIN9, PRPF8, RAB35, EIF4G1, INPPL1, TRIM28, NACC2, ARHGEF2, CLCN7, CAPNS1,
LAMP1, UBTF, NPLOC4, PTPA, ABL1, BLTP2, GNB2, PTPN23, FAM120A, SUPT5H, LRRC59, AP2B1, KLF16, PRPF19, SDF4, SCAF1, MYO1C, OGFR, ARHGEF11, TAOK2, CHPF2, ZNF865, PLXNB2, SBNO2, MYH9,
ARHGAP35, CCAR2, U2AF2, TRRAP, RAD23B, NACC1, ZNF592, TATDN2, CHMP4B, SZRD1, GRINA, MYO9B, PTBP1, PRRC2B, SEC61A1, TBC1D9B, MPRIP, ACTN4, HIRA, GCN1, HNRNPUL1, BAG6, SF1, INF2, SENP3,
SART1, MGAT4B, CDC42BPB, POM121, PCNX3, WDR1, APH1A, PPP3R1, USF2, AP3D1, PRR12, PIP5K1C, MINK1, GAK, ATN1, NOP9, STRN4, SRRM2, PRKCSH, TMEM63B, ISY1-RAB43, ZC3H7B, NDST1, CARM1, SLC4A2
